Organism: Drosophila melanogaster
Source: Alliance of Genome Resources curated wild-type expression

Genes expressed here (2):
- Torsin (torsin): (pupal stage P7, immunohistochemistry) PMID:16967506; (pupal stage P6, immunohistochemistry) PMID:16967506
- Trl (Trithorax-like): (pupal stage P6, immunohistochemistry) PMID:18033669; (pupal stage P7, immunohistochemistry) PMID:18033669

Structure: primary pigment cell precursor
Precursor of the primary pigment cells of the retina. From 10 hours after puparium formation, these cells are part of an unstructured pool of undifferentiated cells surrounding each developing ommatidial core. Around 20-23 hours APF, the primary pigment cell precursors leave this pool and become part of the ommatidia.
Identifier: FBbt:00007370
Parent terms: is a somatic precursor cell
